Zdhhc9
Mus musculus, miEAA, miRTarBase mature

microRNAs (3):
- mmu-miR-7a-1-3p
- mmu-miR-7a-2-3p
- mmu-miR-212-5p
